microRNA set: glutathione transferase activity
Species: Mus musculus
Database: miEAA, miRPathDB GO Molecular function mature

microRNAs (1):
- mmu-miR-694
